# Noonan syndrome 5

Organism: Mus musculus
Source: Rat Genome Database disease ontology annotations
Evidence codes: IAGP association of genotype and phenotype; ISO sequence orthology

A Noonan syndrome that has material basis in mutation in the RAF1 gene.

Genes annotated directly (1):
- Raf1 (Raf1 proto-oncogene, serine/threonine kinase): IAGP from MouseDO; ISO from CTD; ISO from OMIM; 1 more

Identifier: DOID:0060583
Synonyms: NS5
Parent terms: is a autosomal dominant disease; is a Noonan syndrome
